GO term: chloramphenicol O-acetyltransferase activity
Species: Pseudomonas aeruginosa PAO1
Database: Gene Ontology annotations
Description: Catalysis of the reaction: chloramphenicol + acetyl-CoA = chloramphenicol 3-acetate + CoA.
Identifier: GO:0008811
Parent terms: is a O-acetyltransferase activity
Aspect: molecular function
Evidence codes: IEA electronic annotation

Genes annotated directly (2):
- cat (chloramphenicol acetyltransferase): enables, IEA
- PA3853 (transferase): enables, IEA
